Organism: Homo sapiens
Source: GTRD 20.06 (part 1 of 6)
Method: at least one ChIP-seq meta-cluster of the factor in the promoter, -1000 to +100 bp from the transcription start site

Bound genes (16236):
A1BG A1BG-AS1 A2M A2ML1 A4GNT AA06 AAAS AACS AACSP1 AADACP1 AAK1 AAMP AARS2 AARSD1 AASDH AASDHPPT AASS AATF ABALON ABAT ABCA12 ABCA17P ABCA2 ABCA3 ABCA4
ABCA6 ABCA7 ABCA8 ABCB4 ABCB6 ABCB7 ABCB8 ABCB9 ABCC13 ABCC3 ABCC5 ABCC9 ABCD3 ABCF1 ABCF2 ABCF2P1 ABCG4 ABHD10 ABHD11 ABHD14B ABHD15 ABHD17B ABHD17C ABHD18 ABHD2
ABHD3 ABHD5 ABHD6 ABHD8 ABI2 ABI3BP ABL1 ABL2 ABLIM1 ABLIM2 ABLIM3 ABR ABRACL ABRAXAS2 AC000035.1 AC000058.1 AC002064.2 AC002094.2 AC002094.4 AC002101.1 AC002310.2 AC002310.4 AC002384.1 AC002398.2 AC002428.2
AC002456.1 AC002511.2 AC003043.1 AC003102.1 AC003988.1 AC003991.1 AC004080.1 AC004080.4 AC004083.1 AC004160.1 AC004232.1 AC004233.2 AC004241.3 AC004257.1 AC004477.2 AC004803.1 AC004817.1 AC004817.2 AC004825.2 AC004839.2 AC004852.2 AC004854.2 AC004869.2 AC004870.2 AC004870.4
AC004875.1 AC004895.1 AC004908.2 AC004920.1 AC004946.2 AC005009.1 AC005014.2 AC005046.1 AC005244.2 AC005261.3 AC005304.1 AC005304.3 AC005323.2 AC005324.5 AC005332.1 AC005342.1 AC005392.1 AC005480.1 AC005486.1 AC005520.5 AC005540.1 AC005544.1 AC005544.2 AC005580.1 AC005597.1
AC005609.4 AC005614.1 AC005618.1 AC005625.1 AC005674.2 AC005692.1 AC005695.3 AC005703.2 AC005722.4 AC005726.3 AC005736.2 AC005740.4 AC005757.1 AC005759.1 AC005779.2 AC005789.1 AC005841.1 AC005845.1 AC005856.1 AC005863.1 AC005972.1 AC005972.3 AC006042.4 AC006076.1 AC006116.10
AC006116.6 AC006141.1 AC006148.1 AC006150.1 AC006213.4 AC006238.1 AC006449.6 AC006450.1 AC006482.1 AC006504.7 AC006547.2 AC006581.2 AC006960.2 AC007029.1 AC007099.2 AC007100.1 AC007179.1 AC007216.3 AC007220.1 AC007278.2 AC007292.2 AC007314.1 AC007333.2 AC007342.1 AC007375.3
AC007378.1 AC007405.2 AC007405.3 AC007423.1 AC007513.1 AC007527.1 AC007601.2 AC007620.2 AC007620.3 AC007663.3 AC007688.3 AC007786.3 AC007787.1 AC007879.2 AC007879.3 AC007923.1 AC007938.2 AC007950.2 AC007952.4 AC007953.1 AC007991.2 AC007996.1 AC008056.1 AC008063.2 AC008067.1
AC008080.3 AC008115.1 AC008115.3 AC008121.3 AC008125.1 AC008147.1 AC008164.1 AC008395.1 AC008443.3 AC008494.3 AC008572.1 AC008592.4 AC008622.2 AC008632.1 AC008652.1 AC008687.2 AC008738.1 AC008738.2 AC008764.7 AC008870.1 AC008883.2 AC008897.2 AC008906.1 AC008906.2 AC008915.1
AC009041.4 AC009053.2 AC009063.3 AC009093.2 AC009133.2 AC009133.4 AC009163.1 AC009163.4 AC009163.7 AC009269.3 AC009271.1 AC009292.2 AC009305.1 AC009309.1 AC009318.3 AC009318.4 AC009365.4 AC009432.1 AC009478.1 AC009486.1 AC009511.2 AC009560.1 AC009570.1 AC009654.1 AC009720.1
AC009812.1 AC009831.1 AC009948.3 AC009961.1 AC010163.1 AC010183.1 AC010198.1 AC010205.1 AC010271.2 AC010280.1 AC010319.5 AC010326.3 AC010327.5 AC010422.2 AC010487.3 AC010504.1 AC010525.1 AC010536.2 AC010542.4 AC010632.1 AC010634.1 AC010654.1 AC010680.2 AC010729.2 AC010735.1
AC010745.4 AC010761.2 AC010768.2 AC010913.1 AC010969.2 AC010976.1 AC010980.1 AC010983.1 AC010997.2 AC010997.3 AC011257.1 AC011374.1 AC011410.1 AC011456.1 AC011466.1 AC011468.5 AC011481.1 AC011484.1 AC011495.3 AC011518.1 AC011591.1 AC011601.1 AC011753.2 AC011773.1 AC011815.1
AC011815.2 AC011840.4 AC011912.1 AC011995.1 AC011998.3 AC012038.2 AC012065.4 AC012150.2 AC012181.1 AC012181.2 AC012306.2 AC012307.1 AC012313.5 AC012358.3 AC012360.2 AC012363.2 AC012368.1 AC012413.1 AC012456.1 AC012531.1 AC012615.1 AC012645.4 AC013248.1 AC013391.2 AC013394.1
AC013448.1 AC013451.2 AC013468.1 AC013509.1 AC013549.3 AC013727.1 AC013731.1 AC013762.1 AC015522.1 AC015674.1 AC015712.4 AC015795.1 AC015802.4 AC015802.5 AC015813.1 AC015849.2 AC015871.4 AC015909.3 AC015917.2 AC015923.1 AC015967.1 AC016027.3 AC016168.1 AC016257.1 AC016405.1
AC016556.1 AC016586.1 AC016590.1 AC016700.3 AC016717.1 AC016717.2 AC016737.1 AC016737.2 AC016738.1 AC016831.1 AC016877.3 AC016907.2 AC016933.1 AC016999.1 AC017015.2 AC017048.2 AC017083.1 AC018521.2 AC018638.7 AC018731.1 AC018761.1 AC018761.3 AC018809.1 AC018832.1 AC018904.2
AC019118.2 AC019131.1 AC019133.1 AC019186.1 AC019254.1 AC019254.2 AC019257.2 AC020611.2 AC020656.1 AC020658.2 AC020658.5 AC020659.2 AC020703.1 AC020765.2 AC021224.1 AC021242.3 AC021733.2 AC022001.2 AC022001.3 AC022098.4 AC022150.3 AC022154.1 AC022167.1 AC022182.1 AC022182.2
AC022201.2 AC022211.3 AC022364.1 AC022367.1 AC022382.1 AC022395.1 AC022447.6 AC022467.1 AC022498.1 AC022596.2 AC022726.1 AC022726.2 AC022778.1 AC022784.2 AC022898.2 AC022916.1 AC022929.1 AC022960.2 AC022966.1 AC023034.1 AC023034.2 AC023043.4 AC023051.1 AC023078.1 AC023137.1
AC023302.1 AC023310.4 AC023347.1 AC023389.1 AC023469.1 AC023669.1 AC023669.2 AC023790.2 AC023794.5 AC023983.1 AC023983.2 AC024084.1 AC024267.6 AC024270.2 AC024270.3 AC024559.1 AC024575.1 AC024610.2 AC024619.1 AC025048.1 AC025162.1 AC025162.2 AC025257.1 AC025259.1 AC025262.1
AC025265.3 AC025283.2 AC025287.2 AC025370.1 AC025437.4 AC025575.1 AC025752.1 AC025754.1 AC025766.1 AC026124.1 AC026124.2 AC026191.1 AC026202.2 AC026202.3 AC026333.3 AC026347.1 AC026369.2 AC026401.1 AC026470.2 AC026471.1 AC026471.4 AC026726.1 AC026780.2 AC026803.2 AC026950.2
AC027277.1 AC027277.2 AC027287.2 AC027335.1 AC027419.2 AC027601.3 AC027601.4 AC027644.3 AC027688.1 AC027698.1 AC027801.3 AC027808.2 AC032011.1 AC032019.2 AC034102.3 AC034102.6 AC034187.1 AC034195.1 AC034198.2 AC034223.2 AC040977.1 AC044849.1 AC048341.2 AC048382.1 AC048382.6
AC051619.6 AC055811.3 AC062015.1 AC063943.1 AC063944.3 AC064801.1 AC064805.1 AC064874.1 AC067751.1 AC067817.1 AC067817.2 AC067930.1 AC068025.1 AC068189.1 AC068196.1 AC068234.3 AC068389.1 AC068389.2 AC068672.1 AC068675.1 AC068790.6 AC068790.9 AC068831.6 AC068944.1 AC068987.3
AC069079.1 AC069185.1 AC069213.1 AC069222.1 AC069287.2 AC069444.1 AC072039.2 AC072062.1 AC073050.1 AC073052.2 AC073115.1 AC073263.1 AC073283.2 AC073314.1 AC073316.1 AC073342.2 AC073389.1 AC073389.3 AC073508.3 AC073525.1 AC073530.1 AC073575.2 AC073626.1 AC073641.1 AC073842.1
AC073864.1 AC073896.4 AC073896.5 AC074011.1 AC074032.1 AC074050.2 AC074050.3 AC074212.1 AC074237.1 AC076968.1 AC078777.1 AC078846.1 AC078850.2 AC078880.2 AC078883.2 AC078906.1 AC078929.1 AC078962.2 AC079015.1 AC079070.1 AC079148.1 AC079174.1 AC079203.2 AC079305.1 AC079305.3
AC079313.2 AC079336.4 AC079340.1 AC079414.3 AC079447.1 AC079598.1 AC079600.3 AC079610.1 AC079790.1 AC079793.1 AC079799.1 AC079834.2 AC079906.1 AC080038.2 AC083801.2 AC083843.2 AC083880.1 AC084024.1 AC084082.1 AC084083.1 AC084291.1 AC084398.2 AC084781.1 AC084809.1 AC084855.1
AC084871.1 AC084876.1 AC087235.2 AC087242.1 AC087311.2 AC087362.1 AC087393.2 AC087439.2 AC087521.3 AC087612.1 AC087623.1 AC087627.1 AC087672.1 AC089984.1 AC090023.2 AC090116.1 AC090125.1 AC090229.1 AC090236.2 AC090358.1 AC090409.1 AC090502.2 AC090589.2 AC090607.5 AC090692.1
AC090774.2 AC090826.2 AC090844.2 AC090907.1 AC090912.3 AC090971.5 AC091133.1 AC091133.3 AC091151.1 AC091182.2 AC091212.1 AC091271.1 AC091544.7 AC091564.6 AC091820.2 AC091891.1 AC091917.3 AC092119.2 AC092171.2 AC092171.4 AC092265.1 AC092295.1 AC092332.1 AC092338.1 AC092376.2
AC092422.1 AC092436.3 AC092447.8 AC092468.1 AC092484.1 AC092535.4 AC092608.1 AC092611.3 AC092634.4 AC092675.1 AC092687.2 AC092757.3 AC092802.3 AC092810.3 AC092811.1 AC092818.1 AC092903.2 AC092920.1 AC092944.1 AC092966.1 AC093117.1 AC093157.2 AC093388.1 AC093424.1 AC093458.1
AC093503.1 AC093503.2 AC093510.2 AC093599.1 AC093642.1 AC093677.2 AC093734.1 AC093802.2 AC093833.1 AC095032.2 AC095057.2 AC095057.3 AC096536.2 AC096543.2 AC096577.1 AC096588.1 AC096649.1 AC096736.1 AC096736.2 AC097358.2 AC097372.1 AC097381.3 AC097468.3 AC097641.2 AC097716.1
AC098484.2 AC098614.1 AC098850.2 AC099063.1 AC099066.1 AC099508.1 AC099509.2 AC099550.1 AC099567.1 AC099681.2 AC099681.3 AC099753.1 AC099788.1 AC099794.1 AC100778.3 AC100793.2 AC100821.2 AC100832.2 AC100835.1 AC100843.1 AC100848.1 AC103726.2 AC103739.1 AC103925.1 AC103952.1
AC103987.2 AC104002.2 AC104071.1 AC104118.1 AC104119.1 AC104135.1 AC104237.2 AC104237.3 AC104365.2 AC104472.1 AC104506.1 AC104534.1 AC104623.1 AC104640.1 AC104653.2 AC104662.1 AC104662.2 AC104667.1 AC104758.5 AC104777.1 AC104823.1 AC104964.2 AC104984.1 AC104985.1 AC105094.2
AC105105.2 AC105290.1 AC105415.1 AC105450.1 AC106028.5 AC106037.2 AC106052.1 AC106730.1 AC106732.1 AC106782.5 AC106795.2 AC106873.1 AC106874.1 AC106900.1 AC107294.1 AC107294.3 AC107926.1 AC108058.1 AC108063.1 AC108134.2 AC108136.1 AC108462.1 AC108482.1 AC108517.1 AC108727.2
AC108751.4 AC108752.1 AC109347.2 AC109492.1 AC110603.1 AC110716.1 AC110769.2 AC111149.2 AC111182.1 AC112693.3 AC112907.1 AC114271.1 AC114488.3 AC114489.1 AC114737.1 AC114803.1 AC114956.1 AC114956.3 AC116312.1 AC116337.3 AC116447.1 AC116651.1 AC117386.2 AC117394.2 AC117944.1
AC118344.1 AC118553.1 AC119677.1 AC119868.2 AC120024.1 AC120114.2 AC120498.6 AC120498.8 AC121493.1 AC122134.1 AC123595.2 AC123786.1 AC123905.1 AC124276.1 AC124283.1 AC124290.2 AC124798.1 AC124861.1 AC125257.1 AC125494.1 AC125603.3 AC125603.4 AC126118.1 AC126323.3 AC126696.1
AC127024.4 AC127459.1 AC127496.2 AC127496.4 AC127537.1 AC129492.2 AC130324.2 AC130343.2 AC130371.1 AC130650.1 AC130651.1 AC131210.1 AC131235.3 AC131254.2 AC131274.1 AC131934.1 AC132803.1 AC132825.2 AC132872.1 AC132938.2 AC133550.3 AC133552.5 AC134043.2 AC134772.1 AC135048.3
AC135050.3 AC135050.4 AC135050.5 AC135371.1 AC135895.1 AC136188.1 AC136443.3 AC137579.1 AC137579.2 AC137590.2 AC137630.3 AC137834.2 AC137894.1 AC138028.5 AC138123.1 AC138207.4 AC138360.1 AC138811.1 AC138932.5 AC139530.1 AC142472.1 AC145207.2 AC145285.3 AC145285.6 AC145423.2
AC145543.1 AC145625.1 AC209154.1 AC211476.2 AC233266.2 AC233280.1 AC233992.1 AC242426.2 AC242426.3 AC242988.1 AC243571.2 AC243585.2 AC243829.1 AC243960.3 AC244093.4 AC244100.4 AC244453.2 AC245052.1 AC245100.1 AC245187.2 AC245748.3 AC254629.1 AC254633.1 ACAA1 ACAA2
ACACA ACACB ACAD10 ACAD11 ACAD8 ACAD9 ACADL ACADM ACADS ACADSB ACADVL ACAN ACAP2 ACAP3 ACAT1 ACAT2 ACBD3 ACBD4 ACBD5 ACE3P ACER3 ACHE ACIN1 ACKR2 ACKR5
ACLY ACO2 ACOT11 ACOT12 ACOT13 ACOT2 ACOT7 ACOT8 ACOX1 ACOX3 ACOXL ACP1 ACP2 ACP3 ACP6 ACP7 ACSBG1 ACSF2 ACSF3 ACSL1 ACSL3 ACSL4 ACSL5 ACSL6 ACSM1
ACSM2B ACSM3 ACSM5 ACSS1 ACSS2 ACSS3 ACTA1 ACTA2 ACTA2-AS1 ACTB ACTBP12 ACTC1 ACTG1 ACTG1P14 ACTG1P15 ACTMAP ACTN1 ACTN2 ACTN3 ACTN4 ACTP1 ACTR10 ACTR1B ACTR2 ACTR3
ACTR3B ACTR3P2 ACTR5 ACTR6 ACVR1 ACVR1B ACVR1C ACVR2A ACVR2B ACVR2B-AS1 ACVRL1 ACYP1 ACYP2 ADA ADA2 ADAM10 ADAM11 ADAM12 ADAM15 ADAM17 ADAM18 ADAM19 ADAM28 ADAM3B ADAM5
ADAM8 ADAM9 ADAMTS1 ADAMTS14 ADAMTS17 ADAMTS19 ADAMTS3 ADAMTS4 ADAMTS5 ADAMTS7P4 ADAMTS9 ADAMTS9-AS1 ADAMTSL1 ADAMTSL2 ADAMTSL3 ADAP1 ADAP2 ADARB1 ADAT1 ADCK1 ADCK5 ADCY3 ADCY5 ADCY6-DT ADCY8
ADCY9 ADCYAP1 ADD1 ADD2 ADD3 ADD3-AS1 ADGRA1 ADGRA2 ADGRA3 ADGRB2 ADGRB3 ADGRD1 ADGRD2 ADGRE2 ADGRE3 ADGRE5 ADGRF1 ADGRF5P1 ADGRG3 ADGRG6 ADGRG7 ADGRL2 ADGRL4 ADGRV1 ADH1C
ADH5 ADH6 ADHFE1 ADI1 ADIPOR1 ADISSP ADM ADNP ADNP2 ADO ADORA1 ADORA2A ADPGK ADPRS ADRA1D ADRB1 ADRM1 ADSL ADSS2 AEBP2 AF001548.1 AF015720.1 AF064860.2 AF106564.1 AF129075.2
AF129408.1 AF131215.2 AF131216.4 AF213884.3 AF230666.2 AFAP1 AFDN AFF1 AFF4 AFG1L AFG2A AFP AFTPH AGAP1 AGAP2 AGAP3 AGBL1-AS1 AGBL3 AGBL5 AGBL5-AS1 AGER AGFG1 AGFG2 AGGF1 AGL
AGMO AGO2 AGO3 AGPAT1 AGPAT3 AGPAT4 AGPAT4-IT1 AGPAT5 AGPS AGPS-DT AGR2 AGRN AGTPBP1 AGTR1 AGTRAP AGXT AHCY AHCYL1 AHCYL2 AHCYP2 AHI1 AHI1-DT AHNAK AHR AHRR
AHSA1 AIDA AIF1L AIFM1 AIFM3 AIG1 AIMP1 AIMP1P1 AIMP2 AIRIM AIRN AJUBA AK1 AK2 AK3P4 AK4 AK5 AK6 AK8 AK9 AKAIN1 AKAP1 AKAP10 AKAP13 AKAP19
AKAP2 AKAP5 AKAP6 AKAP7 AKAP8L AKAP9 AKIRIN1 AKIRIN2 AKNAD1 AKR1A1 AKR1B1 AKR1B10 AKR7A2 AKT1S1 AKT2 AKT3 AL008582.1 AL008635.1 AL008721.2 AL020997.2 AL021578.1 AL021878.2 AL021920.1 AL022323.3 AL022329.2
AL022329.3 AL023581.1 AL023803.3 AL023806.2 AL023881.1 AL024474.2 AL024497.1 AL031432.3 AL031587.4 AL031599.1 AL031651.1 AL031658.2 AL031665.2 AL031666.3 AL031667.3 AL031674.1 AL031772.1 AL031848.1 AL033384.2 AL033504.1 AL033528.2 AL034397.2 AL034428.1 AL034548.1 AL035250.2
AL035404.2 AL035409.1 AL035420.1 AL035420.3 AL049536.1 AL049539.1 AL049569.1 AL049597.2 AL049648.1 AL049748.1 AL049780.1 AL049780.2 AL049812.2 AL049870.3 AL050402.1 AL050403.2 AL078605.1 AL080251.1 AL096701.3 AL096799.1 AL109614.1 AL109659.1 AL109741.3 AL109811.1 AL109811.4
AL109838.1 AL109930.1 AL109954.2 AL109976.1 AL117190.2 AL117332.1 AL117348.1 AL117378.1 AL117382.2 AL118508.2 AL121580.1 AL121583.1 AL121757.2 AL121761.1 AL121790.2 AL121839.2 AL121845.4 AL121906.1 AL121917.2 AL121944.1 AL121985.1 AL121989.1 AL122017.1 AL122125.1 AL132655.2
AL132711.1 AL132712.1 AL132719.1 AL132857.1 AL133299.1 AL133320.2 AL133343.1 AL133346.1 AL133370.1 AL133396.2 AL133406.3 AL133453.1 AL133457.1 AL133481.1 AL135746.1 AL135786.2 AL135787.1 AL135923.1 AL135936.1 AL136115.1 AL136146.2 AL136172.1 AL136298.1 AL136301.1 AL136376.1
AL136439.1 AL136985.2 AL137009.1 AL137024.1 AL137060.3 AL137802.2 AL137856.1 AL138478.1 AL138686.1 AL138749.1 AL138762.1 AL138808.1 AL138820.1 AL138831.1 AL138831.2 AL138916.1 AL138918.1 AL138962.1 AL138966.2 AL138999.1 AL139081.1 AL139099.4 AL139193.1 AL139286.2 AL139317.3
AL139348.1 AL139383.1 AL139384.2 AL139824.1 AL157371.1 AL157392.4 AL157400.5 AL157813.1 AL157871.5 AL157904.1 AL157931.2 AL157955.1 AL158151.2 AL158152.2 AL158211.3 AL158817.1 AL158835.2 AL160163.1 AL160396.1 AL160408.4 AL160413.1 AL161421.1 AL161716.1 AL161729.3 AL161782.1
AL161937.1 AL162258.2 AL162311.3 AL162386.2 AL162391.1 AL162595.2 AL163953.1 AL163974.1 AL352977.2 AL352984.1 AL353613.1 AL353622.2 AL353651.2 AL353699.1 AL353708.3 AL353770.3 AL353771.1 AL354674.1 AL354811.1 AL354824.1 AL354872.2 AL354892.1 AL354892.2 AL354984.2 AL355097.1
AL355102.5 AL355300.1 AL355306.2 AL355376.1 AL355483.2 AL355483.3 AL356299.2 AL356488.2 AL356608.1 AL357033.3 AL357078.1 AL357093.1 AL357140.2 AL357552.2 AL357558.1 AL357873.1 AL358072.1 AL358115.1 AL358394.1 AL358472.3 AL358790.1 AL358876.2 AL358933.1 AL359081.1 AL359091.4
AL359233.1 AL359238.1 AL359258.2 AL359397.2 AL359693.1 AL359710.1 AL359880.1 AL360012.1 AL360169.1 AL360182.2 AL360270.3 AL365181.3 AL365205.4 AL365295.1 AL365356.3 AL365356.4 AL365361.1 AL390037.1 AL390066.1 AL390208.1 AL390774.2 AL391069.3 AL391097.1 AL391119.1 AL391863.2
AL392089.1 AL392183.1 AL445190.1 AL445228.1 AL445248.1 AL445307.1 AL445490.1 AL445685.1 AL449043.1 AL450263.1 AL450267.1 AL450270.1 AL450306.1 AL450344.3 AL450442.1 AL451042.1 AL451069.2 AL451085.1 AL499627.2 AL512444.1 AL512506.1 AL512625.2 AL512649.2 AL512785.1 AL513164.1
AL513190.1 AL513314.1 AL513323.1 AL513327.1 AL583722.2 AL583810.3 AL589684.1 AL589935.1 AL590440.1 AL590483.2 AL590705.1 AL590714.1 AL590787.1 AL590867.1 AL591167.1 AL591222.1 AL591441.2 AL591623.1 AL591719.2 AL591848.3 AL592166.1 AL592211.1 AL592309.2 AL592464.1 AL596087.3
AL596188.1 AL596451.1 AL603756.1 AL603840.1 AL606491.1 AL606519.1 AL627171.1 AL645608.2 AL645608.4 AL645608.8 AL662791.1 AL663074.1 AL669970.2 AL683887.1 AL691403.2 AL691420.1 AL691432.2 AL713965.1 AL731566.2 AL731577.2 AL807752.2 ALAD ALCAM ALDH16A1 ALDH18A1
ALDH1A1 ALDH1A2 ALDH1A3 ALDH1B1 ALDH3A2 ALDH3B1 ALDH4A1 ALDH8A1 ALDOA ALG1 ALG10 ALG11 ALG13 ALG14 ALG1L2 ALG2 ALG3 ALG5 ALG8 ALG9 ALK ALKBH1 ALKBH3 ALKBH3-AS1 ALKBH4
ALKBH5 ALKBH6 ALKBH7 ALLC ALOX12 ALOX5 ALPK1 ALPK2 ALS2 ALYREF AMACR AMDHD1 AMER1 AMER2 AMIGO1 AMMECR1 AMMECR1L AMN1-AS1 AMOT AMOTL1 AMOTL2 AMPD2 AMPD3 AMPH AMZ1
AMZ2 AMZ2P1 ANAPC1 ANAPC10 ANAPC11 ANAPC13 ANAPC15 ANAPC2 ANAPC4 ANAPC5 ANAPC7 ANG ANGEL1 ANGEL2 ANGPT2 ANGPT4 ANGPTL1 ANGPTL2 ANGPTL7 ANK1 ANK2 ANK3 ANKHD1 ANKHD1-DT ANKHD1-EIF4EBP3
ANKIB1 ANKLE2 ANKMY1 ANKMY2 ANKRA2 ANKRD1 ANKRD10 ANKRD11 ANKRD12 ANKRD13A ANKRD13B ANKRD13C ANKRD13D ANKRD17 ANKRD17-DT ANKRD18B ANKRD19P ANKRD24 ANKRD26 ANKRD26P4 ANKRD27 ANKRD28 ANKRD29 ANKRD33 ANKRD33B
ANKRD34A ANKRD34C-AS1 ANKRD36 ANKRD36B ANKRD36C ANKRD37 ANKRD40 ANKRD42 ANKRD44 ANKRD49 ANKRD50 ANKRD53 ANKRD55 ANKRD6 ANKRD62 ANKRD65 ANKRD9 ANKS1B ANKS3 ANKS4B ANKS6 ANKUB1 ANLN ANO1 ANO10
ANO2 ANO7 ANP32A ANP32B ANP32E ANPEP ANTXR1 ANTXR2 ANXA11 ANXA13 ANXA2 ANXA2R ANXA2R-AS1 ANXA4 ANXA6 ANXA7 AOAH AOC1 AOPEP AOX1 AOX2P AP000265.1 AP000290.1 AP000402.1 AP000426.1
AP000439.3 AP000755.2 AP000769.2 AP000781.1 AP000821.1 AP000873.3 AP000892.1 AP000892.3 AP000894.4 AP000944.1 AP000997.3 AP001021.2 AP001025.1 AP001046.1 AP001065.2 AP001099.1 AP001107.3 AP001109.1 AP001160.3 AP001172.2 AP001178.1 AP001267.1 AP001269.4 AP001412.1 AP001437.1
AP001458.1 AP001469.3 AP001496.2 AP001595.1 AP001970.1 AP001972.1 AP002340.1 AP002414.5 AP002478.2 AP003025.1 AP003071.1 AP003100.1 AP003121.1 AP003170.3 AP003354.1 AP003393.1 AP003419.2 AP003785.1 AP004550.1 AP004609.3 AP005057.1 AP005062.1 AP005121.2 AP005131.6 AP005137.2
AP005229.2 AP005262.2 AP005264.3 AP005329.3 AP005432.1 AP005482.2 AP005899.1 AP006545.2 AP006621.4 AP1AR AP1B1 AP1M2 AP2A1 AP2A2 AP2B1 AP2S1 AP3B1 AP3S1 AP3S2 AP4B1 AP4E1 AP5M1 AP5S1 APAF1 APBA1
APBA3 APBB1 APBB2 APC APCDD1 APCDD1L APEH APELA APEX1 APH1A APH1B APLF APLP1 APLP2 APMAP APOC1 APOC2 APOE APOH APOL2 APOL3 APOLD1 APOLTP APOO APP
APP-DT APPBP2 APPL2 APRG1 APRT APTR APTX AQP1 AQP4-AS1 AQP8 AQR ARAF ARAP1 ARAP2 ARAP2-AS1 ARAP3 ARB2A ARC ARCN1 AREL1 ARFGAP3 ARFGEF1 ARFGEF2 ARFIP2 ARFRP1
ARG2 ARGLU1 ARHGAP1 ARHGAP10 ARHGAP12 ARHGAP15 ARHGAP17 ARHGAP18 ARHGAP19 ARHGAP19-SLIT1 ARHGAP21 ARHGAP22 ARHGAP23 ARHGAP24 ARHGAP25 ARHGAP26 ARHGAP27 ARHGAP28 ARHGAP29 ARHGAP29-AS1 ARHGAP32 ARHGAP33 ARHGAP4 ARHGAP40 ARHGAP42
ARHGAP42-AS1 ARHGAP44 ARHGAP45 ARHGAP5 ARHGAP6 ARHGDIA ARHGEF1 ARHGEF10 ARHGEF10L ARHGEF11 ARHGEF12 ARHGEF16 ARHGEF17-AS1 ARHGEF2 ARHGEF26 ARHGEF26-AS1 ARHGEF28 ARHGEF38 ARHGEF38-IT1 ARHGEF39 ARHGEF4 ARHGEF40 ARHGEF7 ARHGEF9 ARID1A
ARID1B ARID2 ARID3A ARID4A ARID4B ARID5A ARID5B ARIH1 ARIH2 ARK2N ARL1 ARL10 ARL13B ARL14EP ARL15 ARL16 ARL2 ARL3 ARL4A ARL5A ARL6 ARL6IP1 ARL6IP4 ARL6IP6 ARL8B
ARLN ARMC1 ARMC10 ARMC2 ARMC5 ARMC6 ARMC7 ARMC8 ARMC9 ARMCX1 ARMH3 ARMH4 ARNT ARPC1A ARPC1AP1 ARPC1B ARPC1BP1 ARPC2 ARPC3 ARPC4 ARPC4-TTLL3 ARPC5L ARPP21 ARRB2 ARRDC1
ARRDC2 ARRDC3 ARSG ARSI ARSK ARSL ART3 ART4 ARV1 ARVCF ARX ASAH1 ASAP1 ASAP2 ASAP3 ASB1 ASB15-AS1 ASB16-AS1 ASB18 ASB4 ASB6 ASB7 ASCC1 ASCC3 ASGR1
ASH2L ASIC1 ASIP ASL ASNS ASNSD1 ASNSP3 ASPH ASPHD1 ASPHD2 ASPM ASPSCR1 ASS1 ASS1P3 ASS1P9 ASTE1 ASTILCS ASTN2 ASXL1 ASXL3 ATAD2 ATAD2B ATAD3A ATAD3B ATAD3C
ATAT1 ATF5 ATF6 ATF6-DT ATF6B ATF7 ATF7-NPFF ATF7IP ATF7IP2 ATG10 ATG101 ATG12 ATG13 ATG14 ATG16L1 ATG16L2 ATG2B ATG3 ATG4A ATG4B ATG4C ATG5 ATG7 ATIC ATL1
ATL2 ATL3 ATM ATMIN ATN1 ATOH8 ATOX1 ATP11A ATP11B ATP11C ATP12A ATP13A1 ATP13A2 ATP13A3 ATP13A4 ATP13A5 ATP1A1-AS1 ATP1A2 ATP1B1 ATP1B2 ATP1B3 ATP23 ATP2A1 ATP2A1-AS1 ATP2A2
ATP2B1 ATP2B2 ATP2B2-IT1 ATP2B4 ATP2C1 ATP5F1AP3 ATP5F1C ATP5F1D ATP5F1E ATP5IF1 ATP5MC1 ATP5MC2 ATP5MC3 ATP5MFP1 ATP5MG ATP5MJ ATP5MK ATP5PB ATP5PBP4 ATP5PD ATP5PF ATP5PFP2 ATP6AP1 ATP6AP1-DT ATP6V0A1
ATP6V0B ATP6V0E1P1 ATP6V1A ATP6V1B1 ATP6V1B1-AS1 ATP6V1C1 ATP6V1C2 ATP6V1D ATP6V1E1 ATP6V1E2 ATP6V1F ATP6V1G1P4 ATP6V1G2 ATP6V1G2-DDX39B ATP6V1H ATP7A ATP7B ATP8A1 ATP8A2 ATP8B2 ATP8B4 ATP9B ATPAF1 ATPAF2 ATR
ATRAID ATRN ATRNL1 ATXN10 ATXN2 ATXN2L ATXN7 ATXN7L1 ATXN7L2 ATXN7L3 ATXN7L3-AS1 AUNIP AUP1 AURKA AURKAIP1 AURKB AUTS2 AVEN AVIL AVL9 AVPI1 AVPR1A AXIN2 AXL AZI2
AZIN1 AZIN2 B3GALT5 B3GALT5-AS1 B3GALT9 B3GAT1-DT B3GAT3 B3GNT2 B3GNT4 B3GNT5 B3GNT6 B3GNT8 B3GNT9 B3GNTL1P1 B4GALNT1 B4GALNT3 B4GALT3 B4GALT4 B4GALT5 B4GALT7 B9D1 B9D2 BAALC BABAM2-AS2 BACE1
BACE1-AS BACH2 BAG3 BAG4 BAHCC1 BAIAP2 BAIAP3 BAMBI BANCR BANF1 BANP BAP1 BARD1 BARHL2 BASP1 BATF3 BAX BAZ1A-AS1 BAZ2A BAZ2B BBC3 BBLN BBS1 BBS10 BBS2
BBS4 BBS7 BBS7-DT BBS9 BBX BCAN BCAN-AS2 BCAP29 BCAP31 BCAR1 BCAR3 BCAS1 BCAS2 BCAS3 BCAT1 BCAT2 BCCIP BCDIN3D-AS1 BCKDHA BCKDHB BCKDK BCL10 BCL11A BCL11B BCL2L1
BCL2L1-AS1 BCL2L11 BCL2L12 BCL2L13 BCL2L14 BCL2L2 BCL2L2-PABPN1 BCL3 BCL7A BCL7B BCL7C BCL9 BCL9L BCLAF1 BCO1 BCO2 BCOR BCR BCRP3 BCS1L BDH1 BDKRB1 BDNF BDNF-AS BEAN1
BECN1 BEGAIN BEND4 BEND5 BEND6 BEST3 BET1 BFAR BFSP1 BHLHE40 BHLHE40-AS1 BHLHE41 BICC1 BICD1 BICD1-AS1 BICDL2 BICRA BIN1 BIN3 BIRC2 BIRC3 BIRC5 BIRC6 BISPR BIVM
BLCAP BLK BLM BLMH BLOC1S1 BLOC1S2 BLOC1S3 BLOC1S4 BLOC1S6 BLTP1 BLTP2 BLTP3A BLTP3B BLTP3B-DT BLVRA BMAL1 BMAL2 BMAL2-AS1 BMERB1 BMF BMP1 BMP10 BMP2 BMP2K BMP2K-DT
BMP4 BMP7 BMPER BMPR1A BMPR1B BMS1 BMS1P4 BMS1P4-AGAP5 BNC2 BNC2-AS1 BNIP1 BNIP2 BNIP3L BNIP3P22 BNIP3P37 BOC BOD1 BOD1L1 BOLA1 BOLA3-DT BORA BORCS5 BORCS7 BPGM BPHL
BPIFA1 BPIFA4P BPIFB4 BPIFB9P BPNT2 BPTF BRAP BRAT1 BRCA1 BRCA2 BRCC3 BRD10 BRD2 BRD3 BRD3OS BRD4 BRD8 BRD9 BRICD5 BRINP2 BRIP1 BRK1 BRMS1L BROX BRPF1
BRSK2 BRWD1 BRWD3 BSCL2 BSDC1 BSG BSN BST2 BTBD10 BTBD10P1 BTBD18 BTBD2 BTBD3 BTBD3-AS1 BTBD7 BTBD9 BTD BTF3L4 BTG1 BTG3 BTG3-AS1 BTK BTLA BTN2A1 BTN2A3P
BTN3A1 BTNL12P BTNL2 BTRC BUB1 BUB3 BUD13 BUD13-DT BUD23 BUD31 BUD31P1 BX255923.1 BX284668.1 BX284668.6 BX323046.1 BX649601.1 BX927359.1 BYSL BZW1 BZW2 C10orf120 C10orf62 C10orf67 C10orf71 C10orf90
C10orf95 C10orf95-AS1 C11orf21 C11orf52 C11orf58 C11orf68 C11orf71 C11orf91 C11orf98 C12orf43 C12orf57 C12orf60 C12orf75 C12orf76 C14orf132 C14orf39 C14orf93 C15orf40 C15orf61 C16orf89 C16orf95 C17orf100 C17orf75 C18orf32 C18orf54
C18orf63 C19orf12 C19orf25 C19orf33 C19orf38 C19orf44 C19orf47 C19orf48P C19orf81 C1D C1GALT1 C1GALT1C1L C1orf105 C1orf115 C1orf162 C1orf174 C1orf185 C1orf198 C1orf21 C1orf232 C1orf35 C1orf50 C1orf52 C1orf53 C1orf54
C1orf56 C1orf87 C1QB C1QBP C1QTNF1-AS1 C1QTNF2 C1QTNF3 C1QTNF9B C20orf173 C20orf96 C21orf58 C22orf42 C22orf46P C2CD2L C2CD3 C2CD4C C2CD4D C2CD5 C2orf15 C2orf42 C2orf76 C2orf92 C3 C3orf38 C3orf49
C4BPB C4orf33 C4orf36 C4orf46 C4orf54 C5AR1 C5AR2 C5orf15 C5orf22 C5orf24 C5orf34 C5orf46 C5orf47 C6 C6orf163 C6orf89 C7 C7orf25 C7orf57 C7orf78 C8B C8G C8orf33 C8orf44 C8orf82
C8orf88 C9 C9orf163 C9orf43 C9orf50 C9orf85 CA1 CA11 CA13 CA14 CA3 CA4 CA5A CA6 CA8 CAB39 CAB39L CABIN1 CABLES1 CABLES2 CABP1 CABP4 CACFD1 CACHD1 CACNA1A
CACNA1B CACNA1D CACNA1G CACNA1G-AS1 CACNA1H CACNA2D1 CACNA2D4 CACNB1 CACNB3 CACNG5 CACUL1 CACYBP CAD CADM1 CADM2 CADM2-AS2 CADPS CADPS2 CAGE1 CALB1 CALCOCO2 CALCRL CALD1 CALHM6 CALM1
CALM2 CALM3 CALML3 CALML4 CALR CALR3 CALU CAMK1 CAMK2D CAMK2G CAMKMT CAMLG CAMTA1 CAMTA1-AS3 CAMTA2 CAND1 CAND2 CANX CAP1 CAP1P2 CAP2 CAPG CAPN10 CAPN13 CAPN14
CAPN3 CAPN5 CAPN7 CAPN9 CAPNS1 CAPRIN1 CAPRIN2 CAPS2 CAPZA1 CAPZA2 CARD10 CARD14 CARD16 CARD19 CARD8 CARD8-AS1 CARF CARM1 CARMIL1 CARMIL2 CARNMT1 CARS2 CARTPT CASC2 CASC3
CASD1 CASK CASKIN1 CASKIN2 CASP2 CASP6 CASP7 CASP8 CASP8AP2 CASP9 CAST CASTOR1 CASTOR3P CASZ1 CATIP-AS2 CATSPERQ CAV3 CAVIN2 CBFA2T2 CBL CBLL1 CBLL1-AS1 CBLN3 CBR1 CBR3
CBR3-AS1 CBR4 CBX1 CBX2 CBX3 CBX3P2 CBX4 CBX5 CBX6 CBX8 CBY1 CBY1P1 CC2D1A CC2D2A CC2D2B CCAR1 CCAR2 CCBE1 CCDC102B CCDC106 CCDC107 CCDC110 CCDC121 CCDC126 CCDC13
CCDC13-AS1 CCDC134 CCDC136 CCDC137 CCDC14 CCDC140 CCDC141 CCDC142 CCDC144CP CCDC146 CCDC146-AS1 CCDC148-AS1 CCDC15 CCDC150 CCDC154 CCDC159 CCDC162P CCDC163 CCDC169 CCDC169-SOHLH2 CCDC17 CCDC171 CCDC172 CCDC174 CCDC177
CCDC178 CCDC179 CCDC18 CCDC180 CCDC181 CCDC182 CCDC183 CCDC183-AS1 CCDC184 CCDC190 CCDC196 CCDC198 CCDC200 CCDC24 CCDC25 CCDC28B CCDC30 CCDC33 CCDC39-AS1 CCDC40 CCDC43 CCDC47 CCDC50 CCDC61 CCDC66
CCDC68 CCDC69 CCDC7 CCDC71 CCDC71L CCDC74A CCDC77 CCDC78 CCDC80 CCDC83 CCDC85B CCDC88B CCDC88C CCDC9 CCDC90B CCDC91 CCDC97 CCDC9B CCL1 CCL13 CCL15 CCL19 CCL2 CCL24 CCL3-AS1
CCL5-AS1 CCM2 CCM2L CCN1 CCN2 CCN4 CCN6 CCNA1 CCNA2 CCNB1 CCNB2 CCNB2P1 CCNC CCND3 CCNE1 CCNE2 CCNF CCNG2 CCNG2P1 CCNH CCNI CCNJ CCNJL CCNK CCNL2
CCNO CCNT1 CCNT2 CCNY CCNYL7 CCPG1 CCR4 CCRL2 CCSAP CCSER1 CCSER2 CCT2 CCT3 CCT4 CCT5 CCT6A CCT6B CCT6P2 CCT6P3 CCT7 CCT7P1 CCT8 CCZ1 CCZ1B CCZ1P1

Factor: SOX8 (SRY-box transcription factor 8)
